# HESPERIDIN

Organism: Homo sapiens
Source: Probes & Drugs

Targets (7):
- CACNA1B (calcium voltage-gated channel subunit alpha1 B): biochemical pActivity 5.02
- CALM1 (calmodulin 1): biochemical pActivity 4.14
- KDM1A (lysine demethylase 1A): biochemical pActivity 4.72
- GSK3B (glycogen synthase kinase 3 beta): biochemical pActivity 4.0
- APBA1 (amyloid beta precursor protein binding family A member 1): biochemical pActivity 5.02
- POLB (DNA polymerase beta): biochemical pActivity 4.35
- CTDSP1 (CTD small phosphatase 1): biochemical pActivity 4.68
